2-Aminoethyl dihydrogen phosphate
Homo sapiens, DSigDB

Evidence: text mining of abstracts

Genes named with it (5):
- IRF6 (interferon regulatory factor 6): PMID 20347067, 23342088, 22847700, 22570611, 23049947, 23750848
- MBTPS1 (membrane bound transcription factor peptidase, site 1): PMID 22444536, 20804717, 23112854, 20097939, 21385609
- PCYT2 (phosphate cytidylyltransferase 2, ethanolamine): PMID 24142790, 20427062, 24703999, 24519946, 23354482, 22764088
- SLC25A1 (solute carrier family 25 member 1): PMID 23198904, 23872271, 24802409, 24142790, 20427062, 21705805
- TLR4 (toll like receptor 4): PMID 22949553, 23033474, 23033474, 24686069, 24686069
